Phenotype: Anomalous origin of right coronary artery from the pulmonary artery
Species: Homo sapiens
Database: Human Phenotype Ontology gene annotations
Description: Right coronary artery begins (branches off from) the pulmonary artery rather than as normal from the root of the aorta, above the right cusp of the aortic valve.
Identifier: HP:0011639
Parent terms: is a Anomalous origin of coronary artery from the pulmonary artery

Genes with this phenotype in their diseases (1):
- POLR1A (RNA polymerase I subunit A): acrofacial dysostosis Cincinnati type (OMIM:616462, 1/1)
